Fusarium solani-melongenae: curated Gene Ontology annotations
Source: UniProt-GOA
Evidence codes: ISS sequence or structural similarity

cutinase activity (molecular function, GO:0050525)
- CUTA (Cutinase): enables, ISS

extracellular region (cellular component, GO:0005576)
- CUTA: located in, ISS
